r6 part of spinal vestibular nucleus
Mus musculus (genes given as human orthologs), Harmonizome dataset Allen Brain Atlas Adult Mouse Brain Tissue Gene Expression Profiles

Set type: tissue
Association: gene-tissue associations by differential expression of gene across tissues
Measurement: gene expression by in situ hybridization

High expression (386):
SQSTM1, SIGLEC1, TMEM169, ST13, CC2D1B, TIMM17A, RXFP4, VAMP8, PTGER1, CHRAC1, FAM161A, KCNJ13, CFAP96, UPP1, MTUS2, TCAF2, MMP2, BPIFC, ZKSCAN2, DNAJC18, NUPR2, LPCAT2, GARS1, H2AZ1, COL4A6,
NCR1, MYO5C, SLAIN1, SMYD4, ASB12, PHPT1, TKTL1, RGP1, NDUFB3, C3orf62, FRMPD1, AHCYL1, FANCM, ACAA2, MISO1, ACO2, AP1M1, PDLIM4, CDNF, BRS3, NAALAD2, TRPV4, SCRN2, UBQLN1, LOC100129361,
RASIP1, MRPL34, KRT5, SMIM19, CNOT2, NAT2, PKN3, TSEN54, ZNF597, TAS2R46, MVB12B, MGMT, SSRP1, TSPO, NRL, NDRG1, JMJD6, TMEM232, TBCB, NIBAN2, BMPR1A, EIF1AY, TMEM101, ITGA9, OSM,
EXOC3L1, EIF3E, LGALS3BP, ITSN1, TAX1BP1, MECR, OTOP2, S1PR2, ERCC3, MIGA1, ARHGAP10, VDAC1, CEP70, NFAT5, SFRP1, EIF2A, PREP, XPA, PRSS58, ENPP2, IDO1, ACACB, SAXO6, SLCO1B3, ZFAND1,
OR6B1, DMAP1, NOL8, GHITM, SLC9A1, TMEM237, ESS2, STEAP1, ACOX2, CCN5, CPEB3, C8orf82, NFASC, STRA6, ZBTB18, MMS19, THNSL1, PRXL2A, GSC, RUVBL2, TTC9, FOLR1, LIAT1, ASXL2, CXXC4,
ELOA, WDTC1, GAS2, C9orf50, EPAS1, HMGCL, MXRA8, TRPM3, ADAM32, FBN1, NAT9, CST9L, BABAM1, FERMT3, C5AR1, CNTD1, ACTL7A, TOMM34, EPHA10, TGFBRAP1, RPL4, STK39, NEK4, MPC2, NDP,
SLC60A2, CLDN14, ZNF383, VARS2, TRIM60, TRIM71, TEKT5, MVB12A, OTX2, ITFG1, SHC4, NCS1, DUSP28, STARD13, HEPACAM2, IMPG2, ZZZ3, HSD17B7, DRAM2, TSG101, IL6, NFYC, NGDN, PAX8, KCNJ10,
RCBTB1, HOXA5, INTS1, FKBP14, PCDHB5, CCDC174, THEM6, ZNF212, FGFR2, KMT2B, SKP1, EIF5B, PYROXD1, LRIG2, PTGFR, ATP5PO, ACRBP, BCL2A1, OLFML3, EPC1, LAPTM4A, ITPR2, UBTD1, GOLGA1, RNASE11,
LOC81691, MFAP4, SCX, PPIB, LIF, PRRG3, INTS6L, CYP2C8, NIPAL1, NABP1, RPP14, ECRG4, TCN2, ALPL, ABCC1, POLM, MED31, NAF1, STPG3, PATE2, PITRM1, DLX3, OTOA, ELMOD2, EML4,
ACKR4, FBXO31, PPP2R1A, TCAP, ERI2, COL9A3, DAZ2, PHF24, ZNF764, SLC4A5, RANBP10, NPB, CLDN2, CTSB, DPPA5, FMO5, GART, TEN1, HSP90AB1, FRMD5, ABCA5, NDUFA10, PREB, TOR1AIP1, SPIRE2,
FKBP7, UFM1, OCEL1, GLS2, MAP7D1, ACADSB, CCDC42, BCL2L15, TTC33, UBL3, NMUR1, OSBPL7, JMY, IRAK1BP1, COX11, GPR119, DOK1, MRPS10, FAF1, OR51S1, SELENOP, KCNJ11, GP1BA, ACSS2, CORO6,
OLIG2, CDC42BPG, INKA1, MIDEAS, DELE1, UBE2R2, FBXO5, NECTIN4, APOOL, SLC22A8, CCDC126, KDM3B, KIAA1191, HEPH, CABLES2, TMEM65, CARNS1, CAMK2G, SMC1A, ACTA1, MTA3, PLD1, INSR, LSP1, TMEM242,
RTEL1, ADAMTS1, FAM120A, NAP1L2, SSPOP, CBLIF, PRR32, USH1C, SHLD2, LPAR3, TRPM2, GEN1, RNF126, CACNG2, UQCR11, TRAF3IP3, RIBC1, GLUD1, ABCA4, CMC1, CHGA, CTSK, KLHDC7A, MRTO4, PIPOX,
RNF157, KIF3B, BCKDHB, MTHFD1L, HMGXB4, LMO4, FCMR, TBATA, DEF6, RALGAPA1, ECSCR, OR52J3, SLC35G1, SALL4, CALHM4, PTRHD1, NR1D2, PROX2, DYNC1I1, HIBCH, NCBP1, CFAP263, EFEMP1, KANK2, TMEM26,
FSTL3, IWS1, CTLA4, ABCC10, KLHL40, TDP2, GPR18, EAF1, SMCR8, ABTB2, ASXL1, TBC1D9, ACBD6, PRICKLE3, XKR8, CALML4, MFSD2B, WTAP, TULP1, WDR59, CCR9, CROT, GLIS2, RNF213, MMP14,
CHCHD6, BATF, SLC25A5, CREB3L1, RNASET2, KLF12, HOXC4, FUT9, CHCHD7, CCDC85B, CFAP69

Low expression (337):
GPR4, DMRTA1, CRYL1, CYB5R4, ZIC4, BAIAP2L2, NEK7, EHF, EFNA2, ANKRD44, PRKG2, RPL3L, SELENOK, SETBP1, PRSS45P, EXOC6, CXorf66, DAPK2, TBX6, SLC44A5, ARID1B, SLCO1A2, C11orf91, CNPY4, TGFBR1,
TRIP13, TAF12, GPR142, RHAG, TBPL2, DSG4, EPHA7, SLC6A3, PCSK1, CYP7B1, TMEM79, PDIA2, GNG4, P4HA1, LRRC3B, IKZF4, POPDC1, FBXW4, NEDD8, VAMP5, FERRY3, CNKSR2, TAF7L, SLC12A7, PRR12,
PXK, STEEP1, CAPN10, NLRP9, DAPK1, OSGEP, CRIM1, PUM1, DGKG, PRSS50, CD300C, MYOCD, PPEF2, PDE3B, FOXF2, TRAIP, ABL2, ATP11B, VAMP4, BCAT2, CBFA2T3, CNMD, PDILT, MTTP, UTS2B,
RNASE2, ATG13, MICU2, CFI, SH3GL3, MICAL1, VAX1, ADAMTS15, USP4, DAB1, MBD6, MN1, ARID3B, TPH2, SAG, CALML5, FTSJ3, OR13C8, OVGP1, EEF1B2, C19orf44, SCN2A, PTGS2, UTP15, SH3YL1,
PNRC2, WIZ, GNAO1, FOXA3, LCN12, LHFPL1, NIPAL2, IFT38, PIK3C2G, FANCB, POU5F1, TECTA, MANSC1, EIF2B2, PRKX, WWP2, CYP17A1, TNFSF18, NOB1, GHRHR, OPN1LW, CYB561D1, SYT5, RRAS, TNFSF15,
C9orf43, SPINK1, SPATA24, DYM, SCML4, CHODL, GRIP1, LLGL2, HDDC3, MAS1, CIAO2A, KIF18A, MAGEB16, UBE2K, CRY2, TRPS1, IFT56, PTGER2, ZNF286A, GMEB1, GNAT2, SRPK3, CRLS1, IRF7, MAGOHB,
RNASE13, CTH, ATOH8, C14orf180, ADAMTS18, ENC1, PTX3, CRIP1, EFCAB11, SLC6A6, LARS2, FBXL7, DHFR, CDK20, HERC1, PCDH18, TRPM6, SLC25A43, PTRH2, IL1RAPL1, PNISR, NUPR1, GATA5, MRPL35, ZMYND8,
VPS33A, CSF3R, ADCY4, CCDC17, ERC2, LRRC10, TXNDC11, STX5, LRFN3, OAF, PLOD2, XYLT2, RBBP9, ADGRF1, NINJ2, CLEC4M, SERPINA11, ALX4, RYBP, EXOSC7, RETREG2, GOT1L1, LRRC19, MRGPRE, FLRT3,
GPR83, DUSP23, NXPH2, CCSAP, CDPF1, ERO1A, WT1, LTK, SAR1A, CYC1, MIS12, TSGA13, RAB11FIP4, BTN2A2, ASF1A, OR11H6, CAV3, SNAI3, PNMA2, FXR2, GPS1, CCER1, TMEM161B, GHRL, CD68,
CD247, FOXD4, CHD1L, GJB4, CPA3, ESYT3, SOX6, LIMA1, SLTM, PGAP1, BEX4, TIPE3, HSD17B6, BBX, PEX11A, SLC18A2, KBTBD4, OPLAH, SAYSD1, HELT, VANGL1, GP1BB, NELL2, AKR1B10, COMMD10,
FOXJ2, TMEM40, SENP2, VIPR2, PROKR1, COMMD1, TNFSF4, MTIF2, TMEM183A, SLC33A2, ADH4, TFAP2C, SRSF3, MATN4, FAM76A, TPGS2, EIF2S1, PCBP4, TOLLIP, EXOC3, CST6, IL13RA1, BBS1, PHF13, STX11,
LEFTY2, MACROH2A1, NOTO, KCNB2, PRRC2B, AP3B1, ARPC2, CHST10, TMEM179B, CST11, SLC9B1, FBXO25, MGAT4A, FGF3, DNTT, WIF1, RNF111, ENOX1, RTN1, PCCA, MFAP3, MYO9B, RASAL1, SPATS1, NFYB,
ARMC10, CRAT, OR8D4, OR6N1, LRRTM1, LIPH, ING2, BANF2, ADAM10, DCTN4, MYG1, PPRC1, CERCAM, UPF3B, GRIN2D, KITLG, SPPL2C, SEMA4A, CHMP1B, GABRA4, TEKT3, NPC1L1, RBM12B, OTX1, BACE2,
NCOA5, CASP2, PGR, MOB3A, CNOT6L, SHC1, SOX2, CORT, FAM120C, MPZL1, KCNJ2, ANKRD42
